# hsa-miR-523-3p

Organism: Homo sapiens
Source: DIANA-TarBase v9

Targets supported by HITS-CLIP (14):
- ADSS2 (adenylosuccinate synthase 2)
- ARL6IP1 (ARL6 interacting reticulophagy regulator 1)
- ATP9A (ATPase phospholipid transporting 9A)
- BAZ1A (bromodomain adjacent to zinc finger domain 1A)
- CEP250 (centrosomal protein 250)
- ENSG00000267001
- KLHL15 (kelch like family member 15)
- NDUFA8 (NADH:ubiquinone oxidoreductase subunit A8)
- NRARP (NOTCH regulated ankyrin repeat protein)
- QSER1 (glutamine and serine rich 1)
- SLC39A3 (solute carrier family 39 member 3)
- SMAD2 (SMAD family member 2)
- TOP2A (DNA topoisomerase II alpha)
- URB1 (URB1 ribosome biogenesis factor)
